Term: colonic disease
Species: Homo sapiens
Database: DISEASES (Jensen lab), knowledge channel; confidence from 1 to 5
Description: A intestinal disease located in the colon.
Identifier: DOID:5353
Synonyms: colon disorder; colonic diseases
Parent terms: is a intestinal disease
Child terms with annotated genes: colitis (6); intestinal pseudo-obstruction (7); megacolon (15); Colorectal Neoplasms (10)

Genes annotated directly: confidence 5, MedlinePlus (9):
ACTG2 FLNA LMOD1 MYH11 MYLK NRG1 NRG3 SEMA3C SEMA3D

Genes annotated directly: confidence 5, MedlinePlus | confidence 4, UniProtKB-KW (6):
EDNRB GDNF SOX10 RET EDN3 NRTN

Genes annotated directly: confidence 4, UniProtKB-KW (4):
- ECE1 (endothelin converting enzyme 1)
- KIFBP (kinesin family binding protein)
- L1CAM (L1 cell adhesion molecule)
- ZEB2 (zinc finger E-box binding homeobox 2)

Further genes annotated to more specific terms (19):
- ABCB1 (ATP binding cassette subfamily B member 1)
- APC (APC regulator of Wnt signaling pathway)
- EPCAM (epithelial cell adhesion molecule)
- IL10RA (interleukin 10 receptor subunit alpha)
- IL10RB (interleukin 10 receptor subunit beta)
- IL23R (interleukin 23 receptor)
- IRF5 (interferon regulatory factor 5)
- MLH1 (mutL homolog 1)
- MLH3 (mutL homolog 3)
- MSH2 (mutS homolog 2)
- MSH6 (mutS homolog 6)
- MUTYH (mutY DNA glycosylase)
- PMS1 (PMS1 homolog 1, mismatch repair system component)
- PMS2 (PMS1 homolog 2, mismatch repair system component)
- PTPN2 (protein tyrosine phosphatase non-receptor type 2)
- RMRP (RNA component of mitochondrial RNA processing endoribonuclease)
- RRM2B (ribonucleotide reductase regulatory TP53 inducible subunit M2B)
- SGO1 (shugoshin 1)
- TGFBR2 (transforming growth factor beta receptor 2)
